Organism: Rattus norvegicus
Source: Gene Ontology annotations
Aspect: biological process
Evidence codes: IDA direct assay; IEA electronic annotation; ISO sequence orthology; ISS sequence or structural similarity

Genes annotated directly (6):
- Dgki (diacylglycerol kinase, iota): involved in, IDA PMID:15024004; ISO
- Dgke (diacylglycerol kinase epsilon): involved in, IEA; ISO
- Dgkh (diacylglycerol kinase, eta): involved in, ISO
- Dgkd (diacylglycerol kinase, delta): involved in, ISO
- Dgkb (diacylglycerol kinase, beta): involved in, IDA PMID:23949095; ISO
- Agk (acylglycerol kinase): acts upstream of or within, ISO

Genes annotated directly: involved in, ISS; ISO (4):
Dgkq, Dgka, Dgkg, Dgkz

GO term: lipid phosphorylation
The process of introducing one or more phosphate groups into a lipid, any member of a group of substances soluble in lipid solvents but only sparingly soluble in aqueous solvents.
Identifier: GO:0046834
Parent terms: is a phosphorylation; is a lipid modification
